Organism: Mus musculus
Source: miEAA, NPInter mature

microRNAs (7):
- mmu-miR-670-3p
- mmu-miR-488-3p
- mmu-miR-760-3p
- mmu-miR-7239-3p
- mmu-miR-342-3p
- mmu-miR-33-5p
- mmu-miR-377-3p

microRNA set: Gimap1
